# dexamfetamine

Organism: Homo sapiens
Source: DrugCentral

Targets (10):
- ADRA1A (adrenoceptor alpha 1A): gpcr
- ADRA2A (adrenoceptor alpha 2A): gpcr
- CARTPT (CART prepropeptide): transcription factor
- HTR1A (5-hydroxytryptamine receptor 1A): pKi 5.18; gpcr
- MAOA (monoamine oxidase A): pKi 4.84; enzyme
- SLC18A2 (solute carrier family 18 member A2): inhibitor; mechanism of action; transporter
- SLC6A2 (solute carrier family 6 member 2): inhibitor; mechanism of action; pKi 7; transporter
- SLC6A3 (solute carrier family 6 member 3): releasing agent; mechanism of action; pKi 6.68; transporter
- SLC6A4 (solute carrier family 6 member 4): pKi 5.24; transporter
- TAAR1 (trace amine associated receptor 1): pEC50 6.87; gpcr
